Organism: Homo sapiens
Source: Enrichr library Orphanet Augmented 2021
Set type: genes associated with a disease
Resource: http://www.orphadata.org/

Genes (102):
DKK3, PABPC5, ADAMTS7, EXTL1, CORO2B, NKAIN4, SYNDIG1, TENM3, ARHGEF25, GAL3ST3, KIAA1549L, COL11A1, TLN2, ARHGEF17, CNTNAP1, MAGED4B, PURG, COL16A1, CLIP3, DRP2, CDH11, NFATC4, BRSK1, DPYSL4, CERS1,
LINGO1, CACNA2D1, FKBP10, PIANP, GPR173, PCBP4, ADGRB2, TAFA5, THY1, NTM, PCDHA3, ANK2, PCDHGC4, DGKI, FGFR1, CRMP1, MAGEL2, DOK5, MEGF10, COL6A1, NES, MEGF8, MMP16, PCDH18, MEIS3,
COL5A2, LRP4, TUBB2B, TSPAN11, SCN8A, EFNB3, CHN1, MAGED4, GLI2, PCDHB10, OPCML, CDH2, PCDHB5, SLC22A17, TMEM240, SLC26A10P, ARNT2, LRRC4B, PDZRN3, NYAP1, MAP1B, PLP1, P3H3, TMEM59L, NACAD,
PCDHGC5, NDRG4, PHLDB1, APLP1, TRO, COL11A2, PCDHB15, ZNF423, SLC4A3, NLGN2, PLPPR4, SPEG, PSD2, GAP43, ITGA7, DMPK, DCLK2, CACNG7, LRCH2, FAM171A2, FBXL7, IGDCC4, SEMA6C, TCEAL7, PTN,
DPYSL3, COL5A1

Set: Fibrochondrogenesis ORPHA:2021
